Valdecoxib
Homo sapiens, DSigDB

Evidence: PubChem bioassay activity

Targets (2):
- MAP4K2 (mitogen-activated protein kinase kinase kinase kinase 2)
- AR (androgen receptor): Ratio Potency (uM) 18.9959 uM
